Organism: Homo sapiens
Source: Enrichr library Rummagene transcription factors
Set type: gene sets mined from supplementary tables of open-access papers
Resource: https://rummagene.com/

Genes (46):
MX2, CCL8, CCL2, IFIT2, IFITM2, DHX58, JUP, SIGLEC1, HERC6, LGALS3BP, SIGLEC24P, IFIT1, PLSCR1, SIGLECL1, EIF2AK2, MX1, SERPING1, FCER1A, IFIT1B, ACAA1, GNG11, EPSTI1, IFITM3, OAS3, IFI27L1,
RSAD2, PGAP1, IFI27L2, OASL, USP18, USP41P, IFI44, PNPT1, DDX60, IFI27, ISG15, CD300E, LAMP3, IFIT3, CTSL, IFIH1, HESX1, FFAR2, PPBP, CTSV, OAS1

Gene set: PMC5308654-oncotarget-07-61325-s002.docx-3-Supplementary Table 4 Comparison Of The Expression Of Genes Between RVR And non-RVR 1 NR1D2
Study: PMC5308654
